microRNA set: Hsd17b1
Species: Mus musculus
Database: miEAA, miRTarBase mature

microRNAs (1):
mmu-miR-325-3p
